# Nsd3 (nuclear receptor binding SET domain protein 3) (part 3 of 3)

Organism: Mus musculus
Source: TFLink, small- and large-scale evidence

Targets, continued:
Stmn1, Zdhhc21, Styk1, Rpsa, Ccnd3, Nuak2, Nav2, 9130213A22Rik, Sh3yl1, Erap1, Clstn1, Chchd6, Tnfrsf9, Grap, Mrpl22, Scamp5, Rfc3, Zc3h10, Aimp2, Wdr93, Hikeshi, Sema3b, Srfbp1, Ncapg, Hsf2,
Ercc3, Rps15a, Timm23, Ebna1bp2, Nsmf, Nudt18, Cd300a, B4galt3, Lrp1, Abhd17b, Prps2, Ttll11, Cnot4, Atad2b, Srek1ip1, Zfyve19, Gas2l3, Arhgap33, Abcc5, Synj2bp, Adgrl1, Kdm3a, Aatf, Cyb5d1, Zcchc2,
Gstm4, Camkk1, Setd6, Sik2, Fastkd5, Cldnd1, Mrpl53, Cdc26, Ctr9, Them4, Fig4, Nup214, Tmem267, Ubr3, Hus1, Pwwp2b, Kntc1, Rsrp1, Dusp28, Ip6k1, Hint1, Rps8, Pisd, Srsf1, Spata33,
Zfp1003, Arid3b, Ccnq, Otos, Fbxw8, Iqcc, Rab2b, Sbf1, Atp9b, Tep1, Cdca5, Pik3cd, Prxl2a, Zkscan5, Ccna2, Lsm10, Mc5r, Sema4d, Capn10, Ywhag, Bdp1, Fbl, Esf1, Slc43a3, Tyw1,
Lrrc25, Egf, Ipp, Pafah1b1, Vps37d, Fitm2, Ptpn6, Zbtb25, Stil, Srsf2, Zer1, Ddx46, Cfap57, Csnk1d, Vcf1, Klhdc4, Pard6a, Angpt1, Impact, Cast, Psmc4, Zc3h15, Cdca2, Mfap1b, Zfp692,
Yipf2, Slc31a2, Abr, Dnmt3l, Exosc9, Nudt8, Slco4a1, Gabarapl1, Cd37, Ppp1r13l, Trpc4ap, Mrpl30, Glb1l, Ube2j1, Plaa, Pstpip1, Bckdha, Ccnc, Ppa1, Ythdc1, Azin1, Pdia3, Zfp365, Lins1, Stag3,
Ffar4, Pex11b, Qars1, Csk, Tulp3, Gpr160, Dennd2c, 4930523C07Rik, Htra2, Atp5pd, Ddx55, Safb2, Ntaq1, Nedd8, Gpbp1l1, Csrp1, Csde1, Sbds, Senp7, Pet100, Ptpn4, Ciz1, Trim35, Ascl4, Zfp275,
Tor4a, Ap5m1, Washc2, Eri3, Ndufb4, Med17, Mrpl44, Pip4k2c, Polr3k, Slc25a48, Med25, Zfp850, Zfp747l1, Drg2, Syngr4, Foxc1, Rnpc3, Lrp11, Rtn4ip1, Grn, Nedd9, Ttc16, Engase, Slc25a12, Sec24c,
Traf7, Cenpe, Nr2c1, Wipi2, Zmym1, Ttc21b, Ubxn2a, Noxo1, Castor1, Aldh6a1, Trappc10, L3hypdh, Faah, Dctn1, Glod4, Plekhf2, Tomm20, Neurl3, Smarcal1, Mcm3, Mcee, Tyw2, Coro2a, Nfe2l3, Rpl3,
Pip5kl1, Coq7, Ca5a, Kcna7, Stc2, Gtf2f1, Neu1, Arf3, Srcin1, Tnni2, Dtx3l, Mrpl20, Chac2, Cass4, Rbm8a, Oxa1l, Slc20a1, Large2, Sdf2, Cep63, Pip4k2b, Fkbp5, Ddit3, Atxn1, Sltm,
Drc10, S100a2, Gnl2, Pex5, Esco2, Ndufa13, Mecr, Ybx3, Cntrob, Dbnl, Met, Slc30a7, Snrpg, Fam219b, Txnrd2, Ppif, Bcl2l11, Cyp17a1, Ifitm10, Cdca3, Trp53rkb, Slc52a3, Kcmf1, Xntrpc, Tmem179b,
Zfp280b, Tfip11, Lfng, Eno1, Gpatch2l, Ehd1, Zfyve26, Nop2, Cwf19l2, Senp3, Pnrc2, Rps27, Numbl, Fzd2, Lamtor1, Mpp7, H2bc12, Mrps31, Fads1, Piga, Usf1, Magoh, Glis2, Rc3h2, Spp1,
Ankrd2, Rsph3b, Ppil6, Mterf2, Rpia, Dcph1, Acly, Slc35a4, Carinh, Pnpla7, Zc3hc1, Pigc, Cox7a2, Fndc3b, Oaz2, Nabp1, Syngap1, Eif2s1, Senp2, Ltbp1, Arsg, Calcrl, Edc4, Pierce2, Fam114a2,
Sertad1, Tmem80, Slc25a23, Vps26b, Rbm34, Tnip1, Epb41l2, Nadsyn1, Ap5z1, Cd53, Tle1, Polr2d, Pheta1, Gzf1, Lpar6, Tnks, Mtif3, Braf, Slc66a2, Cenpi, Supt16, Pcdhgc3, Tent5d, Zdhhc6, Usp8,
Pwwp2a, Zkscan3, Ube2d3, B4galt5, Dnajb12, Coa7, Rogdi, Gprin1, Tubb3, Ss18, Slc15a3, Trmt1, Dipk1b, Fam114a1, Cplane2, Fam161b, Kdm1b, Tmem217, Pygo2, Susd1, Wnk1, Stam, Chchd5, Cops2, Tor1aip2,
Qrich1, Mrpl27, Nkrf, Mrpl13, Mat2b, Rft1, Mbnl2, Tmem245, Rpap1, Lyn, Egr2, Yeats4, Tmem44, Maea, Trmt61a, Alg1, Sbno2, Arid5a, Dnpep, Spmap2, Bmyc, Pank4, Rufy1, Gnl3, Ptbp1,
Pus7l, Exoc6b, Rhou, Chrdl2, Rrp1, Nfatc3, Axdnd1, Noazfp, Dcun1d3, Tbc1d13, Zfr2, Btbd9, Akap13, Gemin4, Sirpa, Zbtb1, Plpbp, Mak, Baz1b, Smad4, Lmln, Rab39a, Fam220a, Setx, Rbm11,
Fermt3, Pip5k1a, Itpa, Cimip5, Vipr1, Crlf2, Dnal1, Mars1, Chp1, Saraf, Nt5c, Pcdhgc4, Gins3, Rwdd1, Snapc5, Tspo, Rnf216, Polg2, Niban2, Kyat3, Aar2, Gm527, Rnf6, Clec10a, Mrpl51,
Dcun1d5, Pnpt1, Tmem223, Syngr1, Ehd4, Slc35d2, Arhgdia, Tmem237, Hic2, Tm2d1, Timm29, Svop, Naa12, Hsp90b1, Slc25a39, Tmem128, Atp5f1e, Zfp329, Orai2, Mrps33, H2-Q7, Adat1, Otud7b, Ube2m, Dock10,
Katna1, Cpne3, Ostm1, Lamtor4, Mien1, Osbpl2, Utp18, Chmp3, Gfod2, Ankrd13a, Ung, Htra1, Ppid, Egr1, Per1, Pfn2, Lmnb2, Stradb, Zfp961, Grtp1, Zcchc4, Nrde2, Magi2, Zfp157, Arrdc1,
Nsmce2, Secisbp2l, Sf3a3, Supt7l, Lhpp, Gpr132, Rnf169, Tph2, H4c1, Vps36, Gca, Psmc3ip, Psmg4, Ppig, Rpl9, Puf60, Cdk11b, Prim2, Ralgapb, Tspyl1, Nceh1, Gnl3l, Rmi2, Fam185a, Dock4,
Dtwd2, Stambp, Ubr2, Igf1r, Cdk12, Sec63, Ube2e3, Kbtbd8, Smn1, Acsl3, Anapc1, Atad1, Vti1b, Pop5, Irak2, Dcp1a, Ift70a1, Rps27a, Pacsin2, Sbk1, Gtf3c6, Tpd52, Serf1, Dhx33, Prpf19,
Nod1, Lig4, Zcchc9, Zfp825, Pir, Rnf170, Degs1, Abca2, Dbi, Slmap, Tmem216, Mon1b, Zcchc14, Commd8, Clhc1, Golph3, Taf3, Mdp1, Mrtfa, Nubp1, Sumo1, Rab42, Adam10, Vamp5, Rmnd5b,
4930503L19Rik, Bmi1, Tk2, Pole, Sec24a, Arl5b, Alox12e, Uap1, Pygb, Prss27, Cdipt, Spag9, Tpd52l1, Atp5f1a, P2ry6, Efcab9, Timm13, Tet3, Cdc42se1, Unkl, Zfp524, Lin9, Vav3, Tsga10, Eml6,
Dab2ip, Rnf115, Rab1a, Prkn, Zfp748, Aurkaip1, Ube2j2, Plk4, Hip1, Ca13, Inca1, Lats2, Gsk3b, Slc38a10, Rnf214, H2ac18, R3hdm1, Vgll4, Ccdc6, Wdr31, Pacs1, Arhgef6, Slf1, Chchd2, Rack1,
Ube2b, Zbtb26, Tpra1, Nsmce1, Sdcbp, Scpep1, Mars2, Foxp4, Rrp7a, Ift27, Zfp1, Ahctf1, Zfas1, Plek, Trub2, Csnk2a1, Tsg101, Ccpg1, Myrf, Dido1, Brd10, Nr4a2, Rab14, Suv39h2, Smim29,
Ggnbp1, Rpl7a, Nat9, Nek4, Lrrc57, Usp10, Snx19, Mospd3, Hid1, Mlxip, Zfp865, Tmem82, Wfdc3, Shkbp1, Pi16, Minpp1, Btbd2, Tial1, Snai2, Hnrnpdl, B4galt4, Rgs9, Pde4c, Stard10, Scrt1,
Cinp, Gtf2ird1, Hat1, Pou2f1, Clk3, Zbtb49, Casp3, Zcwpw1, Atg10, Snrpc, Trmt2b, Cog6, Slc35a3, Slc25a29, Nfrkb, LTO1, Mlxipl, Phf14, Rbm14, Znrd2, Pigv, Trmt5, Nptn, Zfp652, Bag6,
Pphln1, Zfp951, Gm20431, Itpka, Epo, Zfp689, Etv4, Rasal2, Tbl3, Or13j1, Sdf4, Fxr1, Lyset, Fbxo6, Pccb, Pex13, Gng10, 4930404H24Rik, Rpl26, Bcl7c, Cbfa2t3, Rpl28, Tceanc2, Psat1, Bloc1s5,
Cptp, Fads2, Usp35, Rnf187, Nsrp1, Pmvk, Abhd11, Pxylp1, Arrdc3, Zfp60, Faim, Dctn5, Plin3, Nrep, Evi2b, Atg16l2, Tpi1, Hadha, Wdr36, Lmf1, Nr2f6, Rasgrf2, Cnp, Spns2, Lmbrd2,
Rgs18, Hexim2, Urod, Hnrnpf, Ecsit, 5730507C01Rik, Gpatch1, Ywhae, Gnb1, Rars1, Adap1, Rtn4, Rps26, Atp2c2, Fmo5, Edrf1, Zfp940, Tent5b, Tmem258, Cep57l1, Cnr2, Lyl1, Ppp6r1, Eif4enif1, Retreg3,
Me2, Elmod3, Pcca, Plekhb1, Bicdl1, Emd, Crnkl1, Utp3, Gtf3a, Nup37, Ppp1r10, Akap11, Aggf1, Prkcsh, Per3, Sord, Spcs2, Tcea1, Oxr1, Stat3, Itch, Mbnl1, Gm26938, Ppp1r2, Inava,
Ipo13, Etfa, Rcor2, Fam227b, Mims1, Inpp1, Asphd1, Cetn4, Tmt1a, Cdkn3, Rnf113a1, Cwc22, Cers6, Ppp2r1a, Arhgap18, Prelid3b, Rnasel, Fbxl6, Slc4a8, Gm10392, Tvp23b, Ppa2, Cdc20b, Ubxn6, Carhsp1,
Iscu, Atp6v0a1, Enpp4, Fbxo31, Cped1, Hdlbp, Twsg1, Snx7, Tifab, Serp1, Rmc1, Ilrun, Wdr91, Dynlt1, Adgrg3, Hilpda, Tsc1, Rdh5, Lrrc74b, Iqcg, Tnk2, Psmc1, Tlnrd1, Nes, Castor2,
Sdf2l1, Nmnat1, Dot1l, Ccl25, Tma16, Tmem185b, Wdr76, Chkb, Sapcd2, Srebf1, Klhl11, Hyi, Slc25a26, Polr2h, Lztr1, Cdk5rap3, Tnfaip8, Pcgf3, Orc1, Sirt7, Lamtor3, Tnfaip3, Gdpd1, Surf6, Zmym4,
Pnkp, Wsb1, Zfp341, Tdg, Gopc, Pax6, Camta2, Dcakd, Itgav, Polr1c, Ofd1, Zmat2, Dnaja2, Mex3c, Ppil2, Cherp, Atp2b4, Fgf15, Ifnar1, Gak, Nckap1l, Synrg, Tchp, Ggt7, Ighv8-6,
Nipsnap1, Bad, St8sia1, Arhgef1, Zmynd8, Zfp707, Amz2, Ambra1, Rnf213, Rnf167, Arsb, Tmtc2, Smad5, Ankrd46, Cradd, Cstf2t, Ss18l2, Tyw3, Crebzf, Rabl6, Zfp607b, Fam20b, Gm13278, Prkch, Usp36,
Cdr2, Lima1, Eif3f, Actr3, Pex10, Tbc1d8b, Thtpa, Cntnap5b, Cep55, Trp53rka, Zfp536, Yif1a, Psen2, Cd300c2, Dnajb4, Utp14b, Anp32b, Zbtb18, Tgfb3, Kmt5b, Mettl27, Clybl, Bora, Pdp2, Ift74,
Ube2s, Mapk8ip3, Ndufs6, St7l, C2cd2, Lrrc24, Tpx2, Frg2f1, Abhd6, Smarcad1, Zfp395, Fam161a, Zfp456, Cnot2, Cgnl1, Eif3h, Usp20, Calr, Tmem229b, Nufip1, Atpaf1, Polr2a, Apex2, Acox1, Itgal,
Mmp17, Ccdc122, Mnt, 2610008E11Rik, Gon7, Abhd13, Asap1, Hddc2, Racgap1, Cct7, Arl6ip5, Mcm4, Eif2a, Mrpl34, Lrrc14, Rplp1, Rhot1, Csnk1g1, Capns1, Wee1, Nectin1, Tmed4, Fbxo45, Zbed3, Prep,
Tk1, Pdzd8, Hes1, Sncb, Uvssa, Rit1, Midn, Psmd5, Ccdc12, Adamts17, Cdc34, Map3k11, Apoo, Pkm, Dram2, Zkscan17, Ppm1d, Thbs4, Ptger4, H2bc7, Tmem63b, Pagr1b, Gm26620, Ddx52, Coa6,
Dusp1, Xab2, Nipal3, Thap1, Zfp91, Vma22, Phf2, Tcf19, Slc25a42, Parp12, Flcn, Nmd3, Sp1, Socs5, Arhgap27, Slc30a3, Gtf3c4, Srd5a3, Rad23b, Plekhg5, Prpf40b, Otulin, Thap12, Zbtb22, Polr3a,
Hectd4, Taf7, Gtpbp6, Mrps10, Stard5, P4hb, Zfp580, Gm3604, Slc37a3, Ncbp2, Qdpr, Ptcd3, Ccdc28a, Zmat1, Camk2n2, Nadk, Ccdc66, Mical1, Idh3b, Tom1l2, Dennd4a, Ntng2, Antkmt, Tbc1d22b, Pcmt1,
Vps33a, Zswim1, Aldh3a2, Snap29, Pck2, Pnkd, Rab11fip1, Dad1, Tbc1d15, Glipr2, Serinc3, Etnk1, Atrnl1, Atrx, Mast3, Rab3c, Myl6, Pigt, Tfpt, Trappc1, Porcn, Ddx31, Rbm18, Rad21, Rnf126,
Mbtd1, Smim40, Jmjd1c, Ptpn21, Smc6, Kif3b, Heatr5a, Eif4g3, Zxdc, Rrbp1, Arhgap23, Gm10778, Necab3, Nup153, Disp1, Tfdp1, Rer1, Otub1, Bcl2l1, Zfp64, Adora2b, Zkscan6, Nicn1, Rpl11, Acss2,
Csf2rb, Wiz, Cux2, Rhoh, Psph, Phactr2, Phtf1, Lbr, Acsf2, Nsmce3, Plekhm1, Fam171a2, Sf1, Hpca, Rbm5, Fdft1, Elp5, Rps6ka4, Rsad1, Bnip1, Map2k7, Spc24, Wdr3, Taf1c, Panx1,
Hpf1, Fkbp1a, Tpst1, Pkd2, Coasy, Ing3, Zhx2, Lysmd1, Lclat1, Phf12, Fra10ac1, Hcfc1, Prr14l, Apbb3, Cftr, Ubl4a, Coxfa4, Gm29609, Obi1, Ccar1, Nup85, Rpp25l, Ddx39b, Pdk1, Vps25,
Lzts3, Ccdc88c, Exd2, Mt1, Mettl1, Dusp10, Megf9, Gm9958, Usp9x, Gtf2a1, Tiam1, Nudt9, Nrtn, Mgl2, Gstcd, Psmd14, Ube2a, Acin1, Zfp128, Zfp830, Etfb, Tbcc, Eci1, St6galnac6, Nfic,
Napsa, Pyroxd2, Gm5464, Ap3d1, Qki, Polr3e, Gtf2i, Akt1s1, Mtr, Arhgap26, Spmap2l, Strip1, Nxt1, Zfp784, Trav10n, Pacrgl, Psmd9, Tbca, Eif2b4, Prkci, Alg6, Eeig2, Cpsf3, Syce2, Mterf4,
Clcn2, Ensa, Sec16a, Abhd15, Cep104, Slc52a2, Rnf38, Psmb3, Nsd3, Dvl1, Daam1, Slc72a1, Ube2g1, Trim25, Cops9, Eefsec, Nsun4, Sfmbt1, Chfr, Auh, Lpcat3, Ghsr, Limk1, Rpl41, Psme2,
Ribc1, Shcbp1, Alcam, Hira, Zfp597, Nuf2, Nampt, Sertad2, Naglu, Bbs9, Eif2s3x, Mis12, B4galnt1, Plekha4, Cplane1, Ndufs2, Yars1, Ddx51, Ankrd39, Herc3, 1500011B03Rik, Adar, Rad18, Chadl, Tsn,
Yars2, Ccdc157, Ahcyl1, Zfp119b, Nlrp10, Hrh3, Nat8f1, Xk, Zfp512, Trappc3l, Ptpn12, Gna12, Mtmr9, Cldn12, Spi1, Tap1, Rab27a, Ptprj, Washc5, Dhx8, Fbxl15, Alg12, Ube2g2, Sh3bgrl3, Katnal1,
9430015G10Rik, Scp2, Scfd2, Cisd2, Myo1e, Bpi, Lyst, Birc6, Msl2, Rnaset2a, Ergic3, Rps14, Zbtb37, Pld3, Ppat, Cilk1, Lmo1, Cbx4, Polr3h, Nbr1, Mbtps1, Zfyve16, Frmpd1, Dnajb1, Sec23b,
Leprot, Ddx56, Ppp1r21, Necap1, Pigb, Ankle2, Cep120, Apip, Srl, Scaf11, Zfp266, Elavl1, Mavs, Rab12, Banf1, Usf2, Agbl5, Polr2k, Ociad1, Misp3, Lysmd4, Mindy1, Jagn1, Wdr43, Cnn2,
Vps51, Klf3, Map2k2, Peak1, Lonrf3, Unc5b, St3gal3, Cox8a, Orc2, Metap2, Dnajc14, Klhl25, Flii, Tspan3, Itprid2, Sfxn1, Mreg, Polr2b, Sp110, Cep72, Cfap61, Acadsb, Map1lc3b, Mblac2, Avpi1,
Adamtsl5, Ifit2, Ro60, 1600014C23Rik, Lmf2, Ubtd2, Coa4, Rassf5, Dnajc16, Amdhd1, Fdps, Mrpl38, Timm44, Rpf1, Ift57, Ppp4r3b, Arfrp1, Ncor2, Kif20a, Lrig2, Zc3h14, 2310022A10Rik, Hypk, Tmem39b, Mtfp1,
Cmtm6, Slc26a6, Crtc1, Atp10d, Rnaset2b, Gm11175, Tm2d3, Nt5c3, Gadd45b, Ngrn, Cr1l, Etv3, Fam50a, Ubox5, Med22, Ube3d, Pold1, Golgb1, Serpinb6a, Slc9a1, Prkar2a, H2ac15, Abhd18, Tmem126a, Slc36a1,
Hsf1, Slc25a19, Fuca1, Adora2a, Usp49, Ptgs2, Cfap299, Cdt1, Gle1, Rpp40, Morn1, Akr1b1, Prss36, Impdh2, Ier5l, Tagap, Ap2s1, Polb, Naaa, Dctn6, Chd9, Rps7, Gipc1, Cit, Rabl3,
Rpl35, Ccin, Esyt2, Kazald1, Grk4, Grm8, Eif6, Tyw5, Arfip1, Gm28539, Surf2, Pms1, Crocc, Nat8f4, Ppme1, 4933406P04Rik, Ablim2, Cenatac, Hipk1, Rpl27, Med19, Akirin2, Kmt2e, Papolg, Bloc1s2,
Uckl1, Naa60, Dapk2, Eif5b, Nfya, Guk1, Fam76b, Gm20422, Rps6ka5, Kctd5, Cdkn1c, Paxbp1, Phkb, Ncapd2, Fam120b, Arhgap24, Ska2, Mlf1, Fam234a, Gm28041, Zfp68, Socs1, Plcxd2, Snai1, Pdlim5,
Ndufb10, Cpt1a, Dtx4, Slc45a4, Cisd3, Glud1, Aste1, Vapa, Aldh7a1, Prkca, Cebpa, Matn3, Pex11g, Pimreg, Saxo6, Prpf4b, Rwdd2b, Efcab11, Maf1, Cnot9, Rnf130, Ccdc90b, Cdc42bpb, Riox1, Tmod3,
Pigu, Pfn1, 1110004F10Rik, Arel1, Zfp846, Kif20b, Xpo1, Nbdy, Lpin2, Slf2, Xrcc1, Fmnl3, Aasdh, Hacd2, Cops6, Dus4l, Bms1, Gda, Ctbp1, Foxj3, Shank1, Alkbh3, Noc3l, Trappc9, Impa2,
Mrgbp, Plekhg1, Fasn, Gramd4, Rsl1, Ccdc38, Nrxn2, Trim68, Klc3, Itsn1, Fam107b, Zfp819, Sar1a, Hmmr, Atg2b, Nphp3, Fam168a, Tmem168, Kif13b, Mrps22, Tpcn1, Slc35e2, Fbxl2, Tigar, Osgin2,
Wdr54, Pym1, Wdfy1, Ap4m1, Shmt1, Slc7a11, Tmem161b, Hectd3, Mks1, Pacsin1, Nhlrc1, Mlkl, Ncf2, St3gal2, Nfyc, Rabggta, Psma1, Igsf11, Mlf2, Ywhah, Fto, Hyou1, Bcl2, Cln3, Vamp4,
Lrrc8c, Pdzd4, Mrps16, Klhdc2, Cbln3, Capza1, Cbl, Plac8, Palb2, Hinfp, 2410002F23Rik, Zgpat, Inpp5e, Cacnb1, Ctdspl, Sri, P2rx4, Wac, Nek9, Hs1bp3, Ddb2, Cep41, Rabgap1l, Fuom, Tle3,
Irak3, Msrb3, Kbtbd3, Dpagt1, Tm9sf2, Tefm, Mitf, Msgn1, Dusp16, Ttc39c, Cops5, Mynn, 4833439L19Rik, Ajuba, Fhip2a, Ivl, Gng7, Tox4, Rbl1, Tsc2, Slc35e1, Commd1, Slc27a4, Tpgs1, Cdk5rap1,
Mast1, Unc13d, Mfsd11, Nrm, Dhx34, Snrnp35, Mesd, Rad17, Esrra, Fcho1, Zfp786, Ift54, Ric1, Dpp9, Git1, Sult4a1, Polr3f, Eps15, Ccdc9b, Itm2b, Csnk1a1, Dph3, Mrpl42, Fbxo21, Slc15a4,
Thsd4, Rfwd3, Cpsf4, Mtus1, Chad, Zfp664, Kif15, Med10, Atp6v1g2, M6pr, Sf3b1, Fancb, Trim27, Wee2, S1pr2, Shb, Mrpl33, Suz12, Arfgap1, Map3k1, Ctdsp2, Ccdc92, Osbpl11, Bsg, Tanc2,
Armc10, Smim19, Kiz, Shpk, Ccdc83, Zfp644, Nup54, Pdpr, Dock7, A130057D12Rik, Sidt2, Celf2, Huwe1, Tcp11l1, Repin1, Irf8, Lyrm2, Klc4, Armh1, Trappc3, Atp6v1h, Pik3c3, Myg1, Sec22b, Max,
Ext1, Mtcp1, Ubp1, Hspa9, Orc4, Sik1, Kdm8, Mtmr3, Stk10, Ctnnb1, Pcid2, Snap47, Rabgef1, Zc3h7a, Cntnap5c, Rprm, Ndufaf7, Rab3d, Eif4a1, Dnali1, Med16, Tmem106b, Ddx19a, Rab30, Tm7sf2,
Nup35, Zfp800, Plekhg4, Gxylt1, Rgs19, Scap, Dhx30, Tomm40l, Jag1, Nosip, Dffa, Wdr53, Mid1ip1, Ubxn2b, Fubp1, Jmjd7, Mepce, Zfp62, Senp6, Sesn3, Agk, Uri1, Map4, 4933430I17Rik, Gcsh,
Ccdc85c, Ascc1, Get1, Rpp14, C5ar2, Wbp2, Siva1, Pepd, Ssbp1, Tjp2, Comtd1, Drosha, Rnf40, Ercc6l, Mpc2, P2rx6, Hmces, Cxxc1, Rab8a, Pitpnb, Stard3nl, Pias2, Zfp518a, Polr2e, Glce,
Btf3, Sec61a2, Trbv12-2, Hdhd3, Prkcz, Cirbp, Il17ra, Herpud1, Trappc11, Chd8, Eif4a3, Aatk, Anapc4, Sox13, Man2c1, Neu3, Gfus, Plk3, Gnb1l, Sergef, Pias3, Cfap20, Ncam1, Tgif2, Tex261,
Commd5, Abcd3, Cry1, Gin1, Ube2q1, Brk1, Sel1l, Ift80, Fam78a, Ammecr1l, Echs1, Snip1, Clns1a, Gcnt1, Megf10, Bcl2a1b, Gata3un, Flot1, Rab37, Hjurp, Vrk2, Gm3336, Map3k3, Tango2, Madcam1,
Smpd5, Slc38a6, Diaph1, Ptbp2, Dph1, Pctp, Gatd3a, Azi2, Pdcl, Ost4, Nup155, Phf19, Rffl, Senp1, Slc39a7, Pla2g15, Gamt, Mrps26, Arhgap19, Glrx2, Dsn1, Safb, Gcat, Slc35d1, Pdk3,
Sez6, Heatr1, Efhd2, Pitx3, Pcdhgb5, Gpsm2, Hmg20a, Cnn3, Polr2i, Poc5, Fktn, Abcb7, Dux, Pdss2, Lect2, Patl1, Lyrm7, Rnf7, Cdca4, Dcxr, L1cam, Kcnh1, Plod3, Zfp871, Mok,
Slc39a6, Bud23, Btf3l4, Srp14, Bcl10, Dynlt4, Tfap4, Rnf144a, Cdc45, Eeig1, Snrpb2, Ranbp9, Lpp, Tuba8, H2-T23, Prkd2, Six5, Trappc4, Tex22, Pola2, Rpl37, Mycbp, Nol7, Rhd, Yme1l1,
Drc3, Stx18, Lpxn, Atxn10, Zfp82, Nrg4, Uggt1, Eif3b, Setd3, Cyc1, Rxrb, Mphosph6, Rock1, Arfgap2, Ppcs, Pdgfa, Ido2, Gpr155, Ralgds, Wrap73, Dbr1, Uqcrc2, Tmem106a, 4930524J08Rik, Dip2b,
Psmb1, Asb8, Ndufb3, Tst, Rnaseh1, Dtwd1, Rps9, Smg9, Kif1c, Ssh1, Sf3a2, Ccdc86, Mier1, Fbxl20, Wdr47, Jak3, Cacng2, Tifa, Ndufa9, Pxk, Dna2, Pcgf1, Spef1, Dapk3, Cox5b,
Supv3l1, Nup58, Neurl2, Supt6, Fhip1b, Aaas, Pcdhga3, Sh3glb1, Pja1, Tuba4a, Prpf8, Trappc6b, Lix1, Gskip, Aloxe3, Tcf24, Zfp408, Casp8ap2, Rad9b, Ramp1, Imp4, Tmed3, Ppil1, Dph7, Paqr4,
Fndc3a, Cog3, Wwp2, Atad5, Mrpl43, Kbtbd6, Ak8, Ccdc28b, Radil, Tdrd3, Ubald1, Clcf1, Pfdn6, Fhad1, Pi4ka, Arl2bp, Ddx39a, Ccr2, Zfp383, Rad51b, Cfap77, Ttk, Rmp64, Cep192, Vps28,
Gba2, F3, Lsm5, Rabepk, Atg12, Espl1, G6pdx, Ubl5, Daxx, Ext2, Fam149b, Acp1, Zkscan1, Spryd3, C1qbp, Pax5, Cdin1, Tardbp, Pef1, Rwdd3, Blvra, Atp5f1c, Zfp661, Tuft1, Fbxo46,
Inpp4a, Slc35h1, Zfp759, Net1, Bambi, Rinl, Wars1, Tacc3, Elovl3, Clgn, Itfg1, Mgat1, Zfp420, Rrm1, Aagab, Zfp696, Fadd, Tmem138, Eprs1, Pcnx3, Tomm70a, Tmem97, Rbms2, Dnttip1, Miga2,
Tsc22d2, Pfkp, Spa17, Nek2, Rrp1b, Ube2o, Smdt1, Cactin, Vipas39, Slc1a4, Vwa8, Ttc17, Trps1, Abhd14b, Zfp639, Gosr2, Atp6v1d, Mrps24, Cox7b, Hgh1, Borcs7, Khnyn, Ids, Hk2, 4930522L14Rik,
Gmcl1, Tsen54, Cap1, Yrdc, Cox16, Pmpcb, Gm11992, Arhgap25, Tspan15, Togaram1, Arl6ip6, Ndufa3, Zdhhc17, Hsd17b8, Zfp704, Igfbp4, Rrn3, Gm10964, Parg, Acot7, Alkbh1, Cd300lf, 2310057M21Rik, Agps, Eng,
Satb2, Cul2, Mtmr6, Ppp1cc, Drc2, Slc30a5, Pdcd6, Mpzl1, Bach1, Epn2, Ankrd16, Lsm14b, Mfap3, Ckap2, Uqcc1, Malt1, Prss16, Kdm4c, Frat1, Tcerg1, Dhrs4, Slc11a1, Trmt13, Brpf3, Pex16,
Amfr, Zscan29, Klf10, Dgkq, Oard1, Eif2ak4, Cmc2, Ndufa5, Dcp2, Srgap3, Gm14548, Ddx20, Vps35l, Pla2g5, Ranbp2, Vps11, Ints11, Ptger3, Cstdc2, Rab3gap2, Supt4a, Rexo4, Fam229b, Tmem270, Zfp119a,
Rmnd5a, Commd1b, Gch1, Kmt2b, Wdr89, Rabggtb, Hacl1, Rnf144b, Slc11a2, Pds5a, Kxd1, Gpr107, Pura, Ddx47, Pdcd11, Naip2, Tfec, Urb2, Sucla2, Lman2, Fbxw10, Hspb6, Rccd1, Tfeb, Trappc12,
Gss, Slc60a2b, Bag2, Cdr2l, Ndufs3, Actn2, Kif14, Siglece, Slirp, Cerkl, Nphp1, Dmac2l, Prkg1, Alyref2, Cep131, Nipbl, Eif2b5, Dhx29, Dap, Il1rap, Pgap3, Selenom, Mrpl14, Mtch1, Nup188,
Phf20l1, Csf2ra, Kiss1r, Crybg1, Lrrc46, Flvcr2, Fam98b, Ptma, Noa1, Neil3, Commd7, Asl, Uap1l1, Las1l, Sema3f, Ankrd37, Zfp184, Cdc7, Peds1, Ankrd13c, Clec5a, Med28, Gnb2, Gm5113, Eef1d,
Prkrip1, Mboat1, Zfp566, Mdc1, Ppp1r14b, Cyb561, Gatad1, Il4ra, Hycc2, Klhl24, Wdr38, Rnf5, Dxo, Ppfia1, Pum1, Prune1, Tmem131, Stpg1, Snrpa1, Pemt, Lrrc8d, Atosb, Pin1, Atg101, Nkd2,
Wars2, Lrch3, Jmy, Mrps18c, Zfp511, Pdia6, Wdr83os, Ncoa7, Dyrk3, Aph1c, Gmps, Nphp4, Cpeb3, Crbn, Actn4, Fstl5, Ttc13, Zfp12, Itgb1bp1, Sh3bp5, Tmem186, Malsu1, Txndc11, Nlk, Ccnh,
Fis1, Hfe, Ccdc150, Ptpa, Smim10l1, Srd5a1, Surf4, Rps19, Ascc3, Wdtc1, Tmem185a, Smcr8, Atxn1l, Zfp808, AU041133, Dnaaf19, Tatdn1, Thoc3, Elk4, Dcun1d1, Mxi1, Alg13, Slc2a9, 4930519G04Rik, Rabac1,
Rpa1, Slc26a9, Ccndbp1, Ccng2, Trim11, Pop1, Cyth3, Fam216a, Lrp12, Ifngr2, Rock2, Dhx16, Ska1, Ppfibp2, Exosc3, Tmem94, Recql, Abca8b, Ech1, Cox6a1, Syt11, Rap1gap, Slc1a5, Tcf12, H2ax,
Zfp219, Btd, Pdrg1, Med26, Uqcrb, Mcemp1, Pcp4l1, Zfp36l1, Ranbp6, Trpm7, Gm9903, Iqcb1, Aph1a, Crat, Nif3l1, Dnajb14, Pde4dip, Ruvbl1, Neurl1b, Vma12, Hdac4, Nfkbiz, Myb, Bola1, Rfesd,
Ubash3b, Ubap2, Slc4a1ap, Uqcc2, Dcaf8, Uxt, Cox5b-ps, Cwc25, Tgds, Zfp277, Zfp69, Atat1, Fam3c, Coil, Zfp106, Pdcl3, Tecpr1, Olfml3, Anapc2, Ruvbl2, Gdpd5, Vps18, Gdi1, Plekhm3, Zfp169,
Tmem25, Gm26965, Emc7, Ube2w, Sf3b2, Tmed7, Atp6v0a2, Cracdl, Septin7, Txnrd1, Nod2, Ddost, Krtcap2, Antxr2, Pcbp2, Dnm1, Slitrk5, Was, Nfyb, Slc44a1, Zfp866, Pogz, Zfp738, Zfp235, 1700056E22Rik,
Nab2, Pdia4, Zfp553, Mcm2, Zfp322a, Zfp574, Gba1, Il4i1, Gorasp2, Mpst, Srsf11, Trappc14, Psmb2, Cfap97, Mmd, Cfp, Osgin1, Lsg1, Pcgf5, Clec16a, S100a9, Ogt, Tbck, Edem1, Mkx,
Disp2, Unc50, Hnrnpul1, Fam20c, Isoc1, Prpf38b, Zhx3, Ep300, Gbp9, Slc7a7, Gne, Nectin2, Wdr48, Top1mt, Camk1d, Nsd2, Sfpq, Chst12, Ak6, Rab5c, Llgl1, Klhl18, Orc6, Pcx, Zfp182,
Fv1, Cage1, Rif1, Atg16l1, Serpinb9, Alkbh2, Cdkl3, Snx6, Cblb, Manba, 2810408A11Rik, Sacs, Daglb, Aspm, Usp16, Ess2, Myl6b, Ctbp2, Hsd17b14, Pelp1, Farp2, Tfdp2, Fahd2a, Usp2, Rab4b
